Respiratory syncytial virus protein F (RSV F)
Therapeutic Target Database, successful target

Gene: RSV F
Synonyms: Protein F; Fusion glycoprotein F1; Fusion glycoprotein F0; F
Function: Class I viral fusion protein. Under the current model, the protein has at least 3 conformational states: pre-fusion native state, pre-hairpin intermediate state, and post-fusion hairpin state. During viral and plasma cell membrane fusion, the heptad repeat (HR) regions assume a trimer-of-hairpins structure, positioning the fusion peptide in close proximity to the C- terminal region of the ectodomain. The formation of this structure appears to drive apposition and subsequent fusion of viral and plasma cell membranes. Directs fusion of viral and cellular membranes leading to delivery of the nucleocapsid into the cytoplasm. This fusion is pH independent and occurs directly at the outer cell membrane. The trimer of F1-F2 (protein F) interacts with glycoprotein G at the virion surface. Upon binding of G to heparan sulfate, the hydrophobic fusion peptide is unmasked and interacts with the cellular membrane, inducing the fusion between host cell and virion membranes. Notably, RSV fusion protein is able to interact directly with heparan sulfate and therefore actively participates in virus attachment. Furthermore, the F2 subunit was identifed as the major determinant of RSV host cell specificity. Later in infection, proteins F expressed at the plasma membrane of infected cells mediate fusion with adjacent cells to form syncytia, a cytopathic effect that could lead to tissue necrosis. The fusion protein is also able to trigger p53- dependent apoptosis.

Drugs by highest clinical status
Approved: Palivizumab (modulator); Lasofoxifene (modulator)
Phase 3: SAR438584; Motavizumab (modulator)
Phase 2/3: MK-1654
Phase 2: GS-5806 (inhibitor); RV521; JNJ-53718678
Phase 1: MEDI-557
Preclinical: TMC-353121 (inhibitor)
Terminated: CL-387626 (inhibitor)
